P3.p
Caenorhabditis elegans, WormBase anatomy annotations

descendent cell of post-embryonic blast cell P3, posterior

Identifier: WBbt:0006891
Parent terms: is a post-embryonic cell
Child terms with annotated genes: P3.p male (3); P3.p hermaphrodite (63)

Genes expressed here (3):
- lin-39 (Homeobox protein lin-39): WBPaper00029329
- nlp-26 (Neuropeptide-Like Protein): WBPaper00059670
- lin-12 (lin-12/Notch intracellular domain): WBPaper00064269

Further genes annotated to more specific terms (62):
sur-2 unc-62 dpl-1 alg-1 plx-1 chw-1 let-765 daf-12 let-23 ref-2 lin-13 cki-1 dab-1 lin-25 sur-5 sop-3 eor-2 sel-8 egl-18 lin-31 let-502 sel-1 set-16 ect-2 vav-1
set-1 eps-8 puf-8 lip-1 gon-14 dpy-22 sem-5 let-60 sem-4 lin-17 nhr-25 let-418 eor-1 ddb-1 acds-10 sel-2 wdr-5.1 pry-1 lin-35 trr-1 atg-4.1 lin-14 smo-1 lin-53 ceh-20
vrk-1 alx-1 mir-84 evl-20 bar-1 cki-2 osm-11 lin-36 lag-2 set-2 apr-1 smp-1
